Phenotype: larval dorsal VUM motor neuron of abdominal 2 neuromere
Species: Drosophila melanogaster
Database: FlyBase phenotype annotations (phenotypic class, or the anatomical structure affected)
Description: Larval dorsal VUM motor neuron with its soma in the abdominal 2 neuromere. It forms type II synapses to a muscle cell of abdominal 2 dorsal acute muscle 2 and a muscle cell of abdominal 2 dorsal oblique muscle 5 and a muscle cell of abdominal 2 dorsal oblique muscle 3 and a muscle cell of abdominal 2 dorsal oblique muscle 2 and a muscle cell of abdominal 2 dorsal acute muscle 1 and a muscle cell of abdominal 2 dorsal transverse muscle 1 and a muscle cell of abdominal 2 lateral longitudinal muscle 1 and a muscle cell of abdominal 2 dorsal oblique muscle 1 and a muscle cell of abdominal 2 dorsal acute muscle 3 and a muscle cell of abdominal 2 dorsal oblique muscle 4.
Identifier: FBbt:00002241
Synonyms: A2 A1-7 MNISN-II; A2 dorsal VUM MN; abdominal 2 A1-7 MNISN-II; abdominal 2 dorsal VUM MN; abdominal 2 dorsal VUM motor neuron; abdominal 2 VUM1 neuron
Parent terms: is a larval abdominal 2 neuron; is a larval A1-7-innervating dorsal VUM motor neuron

Genes whose perturbation gives this phenotype (3):
- oc (ocelliless): oc<9> PMID:1997208
- sli (slit): sli<2> PMID:1997208
- sim (single-minded): sim<2> PMID:1997208
